# lipase inhibitor activity

Organism: Homo sapiens
Source: Harmonizome dataset GO Molecular Function Annotations 2025
Set type: molecular function
Association: gene-molecular function associations from curated gene annotations
Measurement: association by literature curation

Stops, prevents or reduces the activity of a lipase, an enzyme that catalyzes of the hydrolysis of a lipid. (Gene Ontology, GO_0055102)

Genes (10):
- ANGPTL3 (angiopoietin like 3)
- ANXA4 (annexin A4)
- ANXA5 (annexin A5)
- APOA2 (apolipoprotein A2)
- APOC1 (apolipoprotein C1)
- APOC2 (apolipoprotein C2)
- APOC3 (apolipoprotein C3)
- FAF2 (Fas associated factor family member 2)
- PNKD (PNKD metallo-beta-lactamase domain containing)
- SNCB (synuclein beta)

Link: http://amigo.geneontology.org/amigo/term/GO:0055102
